Organism: Caenorhabditis elegans
Source: Gene Ontology annotations
Aspect: biological process
Evidence codes: IBA biological aspect of ancestor

Genes annotated directly (2):
- hif-1 (Hypoxia-inducible factor 1;PAS domain-containing protein): involved in, IBA
- egl-9 (Hypoxia-inducible factor prolyl hydroxylase): involved in, IBA

GO term: cellular response to hypoxia
Any process that results in a change in state or activity of a cell (in terms of movement, secretion, enzyme production, gene expression, etc.) as a result of a stimulus indicating lowered oxygen tension. Hypoxia, defined as a decline in O2 levels below normoxic levels of 20.8 - 20.95%, results in metabolic adaptation at both the cellular and organismal level.
Identifier: GO:0071456
Synonyms: cellular response to hypoxic stress; cellular response to lowered oxygen tension
Parent terms: is a response to hypoxia; is a cellular response to stress; is a cellular response to decreased oxygen levels
